increased trigeminal neuroma incidence
Mus musculus, Mouse Genome Informatics, Mammalian Phenotype annotations of single-gene genotypes

greater than the expected number of a tumor derived from cells of the trigeminal nerve occurring in a specific population in a given time period; trigeminal neuromas are rare tumors that may involve any part of the nerve complex, including peripheral divisions of the nerve

Identifier: MP:0013875
Synonyms: increased trigeminal nerve neuroma incidence
Parent terms: is a abnormal trigeminal nerve morphology; is a increased nervous system tumor incidence

Genes whose perturbation gives this phenotype (15):
- Actn4 (actinin alpha 4): Actn4<tm1a(EUCOMM)Wtsi>/Actn4<tm1a(EUCOMM)Wtsi>
- Adamts3 (ADAM metallopeptidase with thrombospondin type 1 motif 3): Adamts3<tm1b(KOMP)Wtsi>/Adamts3<tm1b(KOMP)Wtsi>
- Atp11a (ATPase, class VI, type 11A): Atp11a<tm1a(KOMP)Wtsi>/Atp11a<tm1a(KOMP)Wtsi>
- Capza2 (capping actin protein of muscle Z-line subunit alpha 2): Capza2<tm1b(KOMP)Wtsi>/Capza2<tm1b(KOMP)Wtsi>
- Col4a2 (collagen, type IV, alpha 2): Col4a2<em1(IMPC)Wtsi>/Col4a2<em1(IMPC)Wtsi>
- Ehbp1l1 (EH domain binding protein 1-like 1): Ehbp1l1<tm1a(EUCOMM)Wtsi>/Ehbp1l1<tm1a(EUCOMM)Wtsi>
- Gas2l2 (growth arrest-specific 2 like 2): Gas2l2<tm1a(KOMP)Wtsi>/Gas2l2<tm1a(KOMP)Wtsi>
- Kifbp (kinesin family binding protein): Kifbp<tm1a(KOMP)Wtsi>/Kifbp<tm1a(KOMP)Wtsi>
- Morc2a (microrchidia 2A): Morc2a<em1(IMPC)Wtsi>/Morc2a<em1(IMPC)Wtsi>
- Nsun2 (NOL1/NOP2/Sun domain family member 2): Nsun2<tm1a(EUCOMM)Wtsi>/Nsun2<tm1a(EUCOMM)Wtsi>
- Polb (polymerase (DNA directed), beta): Polb<tm1a(KOMP)Wtsi>/Polb<tm1a(KOMP)Wtsi>
- Prmt7 (protein arginine N-methyltransferase 7): Prmt7<tm1a(EUCOMM)Wtsi>/Prmt7<tm1a(EUCOMM)Wtsi>
- Psph (phosphoserine phosphatase): Psph<tm1a(EUCOMM)Hmgu>/Psph<tm1a(EUCOMM)Hmgu>
- Ssr2 (signal sequence receptor, beta): Ssr2<tm1b(EUCOMM)Wtsi>/Ssr2<tm1b(EUCOMM)Wtsi>
- Xpnpep1 (X-prolyl aminopeptidase (aminopeptidase P) 1, soluble): Xpnpep1<tm1a(KOMP)Wtsi>/Xpnpep1<tm1a(KOMP)Wtsi>
